Organism: Rattus norvegicus
Source: miEAA, MNDR mature

microRNAs (1):
rno-miR-22-3p

microRNA set: Diabetic cardiomyopathy
